# extrinsic component of postsynaptic early endosome membrane

Organism: Mus musculus
Source: Gene Ontology annotations
Aspect: cellular component
Evidence codes: IBA biological aspect of ancestor; ISO sequence orthology

The component of the postsynaptic early endosome membrane consisting of gene products and protein complexes that are loosely bound to one of its surfaces, but not integrated into the hydrophobic region.

Genes annotated directly (1):
- Gripap1 (GRIP1 associated protein 1): is active in, IBA; ISO

Identifier: GO:0098998
Parent terms: is a extrinsic component of postsynaptic endosome membrane; part of postsynaptic early endosome membrane
